Gene set: TRMT112
Species: Homo sapiens
Database: Harmonizome dataset Pathway Commons Protein-Protein Interactions
Description: tRNA methyltransferase 11-2 homolog (S. cerevisiae).  (NCBI Entrez Gene Database, 51504)
Link: http://www.ncbi.nlm.nih.gov/gene/51504
Set type: interacting protein
Association: protein-protein associations from low-throughput or high-throughput protein-protein interaction data
Measurement: association by data aggregation

Genes (837):
A1CF ABCF1 ABT1 ACIN1 ACLY ACOT9 ADD1 ADD3 AGBL1 AHNAK AIFM1 AIMP1 AIMP2 AKAP1 AKAP8 ALKBH5 ALYREF ANXA2 AP2A1 AP2B1 AP2M1 APEX1 API5 APOBEC3C ARF6
ARHGEF2 ARRB1 ASCC2 ASCC3 ASF1A ASF1B ASPH ATAD3A ATIC ATP5F1A ATP5F1C ATP5F1D ATP5PB ATP5PD ATP5PO AUH BAG2 BCAS2 BCLAF1 BMS1 BUD23 BUD31 BYSL C19orf53 C1QBP
CALD1 CAMK2G CAND1 CAPRIN1 CAVIN1 CAVIN3 CCAR1 CCDC124 CCDC59 CCDC86 CCDC88C CCNC CCT2 CCT3 CCT4 CCT5 CCT6A CCT7 CCT8 CDC42 CDC5L CDK19 CDK2AP1 CDK8 CELF1
CELF2 CFAP410 CHCHD1 CHD3 CHERP CHLSN CHTF18 CIRBP CKAP4 CKAP5 CLPB CMSS1 CNBP CNP COBLL1 COL17A1 COLGALT1 CPSF1 CPSF2 CPSF3 CPSF6 CPSF7 CPT1A CRYBG1 CSDE1
CSNK1A1 CSNK2B CSTF1 CSTF2 CSTF3 CTCF CTNND1 CUL2 CWF19L1 DAP3 DARS1 DARS2 DAZAP1 DBR1 DDB1 DDB2 DDOST DDRGK1 DDX1 DDX17 DDX18 DDX20 DDX21 DDX23 DDX27
DDX28 DDX31 DDX39B DDX3X DDX3Y DDX42 DDX46 DDX47 DDX5 DDX50 DDX52 DDX54 DDX55 DDX56 DDX6 DECR1 DECR2 DHCR24 DHRS2 DHX15 DHX16 DHX38 DHX8 DHX9 DICER1
DIMT1 DIS3 DIS3L2 DKC1 DNAH1 DNAJA1 DNAJC13 DNAJC9 DNALI1 DNM2 DPY30 DRG1 DTYMK DUS3L EEF1A1 EEF1B2 EEF1D EEF1E1 EEF1G EFTUD2 EHHADH EIF2S1 EIF2S2 EIF2S3 EIF3A
EIF3B EIF3C EIF3D EIF3E EIF3F EIF3G EIF3H EIF3I EIF3K EIF3L EIF3M EIF4A1 EIF4B EIF4E EIF4G1 EIF4H EIF5B ELAVL1 EMG1 EML4 EPB41 EPB41L1 EPB41L2 EPRS1 ERH
ERI1 ESF1 ESYT1 ESYT2 EWSR1 EXOC4 EXOSC4 EXOSC5 EXOSC6 EXOSC7 FAM120A FAR1 FARP1 FASTKD2 FBL FEN1 FGFBP1 FHOD1 FIP1L1 FMR1 FN1 FUBP1 FUBP3 FUS FXR1
G3BP1 G3BP2 GAPDH GAR1 GCN1 GEMIN5 GNL2 GNL3 GPATCH4 GPKOW GRB7 GRSF1 GRWD1 GTF2B GTF2E1 GTF2E2 GTF2I GTF3C1 GTF3C2 GTF3C4 GTF3C5 GTPBP1 GTPBP10 GTPBP4 GUF1
GVINP1 H1-0 H1-1 H1-10 H1-2 H1-3 H1-4 H1-5 H3-3A H4C6 HACD3 HADHA HADHB HARS1 HARS2 HAUS7 HDLBP HEMK2 HEXIM1 HEXIM2 HKDC1 HLA-B HMGB1 HMGB2 HMGB3
HNF4A HNRNPA0 HNRNPA1 HNRNPA2B1 HNRNPA3 HNRNPAB HNRNPC HNRNPD HNRNPDL HNRNPF HNRNPH1 HNRNPH3 HNRNPK HNRNPL HNRNPLL HNRNPM HNRNPR HNRNPU HNRNPUL2 HP1BP3 HPSE HS2ST1 HSD17B4 HSDL2 HSPA1B
HSPA1L HSPA8 HSPA9 HTATSF1 IARS1 IFI16 IGF2BP1 IGF2BP2 IGF2BP3 IK IKBKE ILF2 ILF3 IMP3 IMPDH2 IPO4 IPO7 IQGAP1 KARS1 KCNAB1 KCNAB2 KCTD12 KHDRBS1 KHSRP KIF2A
KIFC1 KPNA2 KPNB1 LAD1 LAMA5 LARP1 LARP1B LARP4 LARP4B LARS1 LDHA LDHB LIG3 LIN28B LIN7C LONP1 LRPPRC LRRC47 LRRC59 LRRK1 LSG1 LSM1 LSM12 LSM14A LSM14B
LSM2 LSM3 LSM6 LSM7 LUC7L LUC7L2 LUC7L3 LYAR LYZ MAGT1 MAP1S MAP4 MAP4K4 MARCKS MARCKSL1 MARK2 MARK3 MARS1 MATR3 MCC MCM3 MCM4 MCM5 ME2 MED1
MED10 MED11 MED12 MED13 MED13L MED14 MED15 MED16 MED17 MED18 MED19 MED20 MED21 MED22 MED23 MED24 MED25 MED26 MED27 MED28 MED29 MED30 MED31 MED4 MED6
MED7 MED8 MED9 METTL1 MGME1 MICU1 MICU2 MOGS MPG MPHOSPH10 MPO MRM1 MRPL11 MRPL12 MRPL15 MRPL16 MRPL18 MRPL40 MRPL41 MRPL48 MRPL9 MRPS11 MRPS12 MRPS14 MRPS15
MRPS16 MRPS17 MRPS18B MRPS18C MRPS2 MRPS23 MRPS26 MRPS27 MRPS28 MRPS31 MRPS34 MRPS35 MRPS7 MRPS9 MSH2 MSH3 MSH6 MTDH MTFMT MTHFD1 MTHFD1L MTREX MYBBP1A NAA38 NAP1L1
NARS1 NARS2 NAT10 NCAPD3 NCSTN NELFA NELFB NELFCD NELFE NFATC2IP NIPSNAP1 NME1 NME2 NMT1 NOA1 NOB1 NOC2L NOC3L NOC4L NOL12 NOLC1 NOM1 NONO NOP14 NOP16
NOP53 NOP56 NOP58 NOP9 NPLOC4 NPM1 NRF1 NSRP1 NSUN2 NUCLEOLIN NUDT21 NUSAP1 NXF1 P4HB PABPC1 PABPC4 PABPN1 PARP1 PATL1 PATZ1 PBXIP1 PCBP1 PCBP2 PDF PECR
PEG10 PEG3 PES1 PGD PHF3 PHF5A PIP4K2A PKP3 PLCD3 PLEC PLK1 PLOD1 PLOD3 PLRG1 PNKP PNO1 PNPLA6 POLD1 POLD2 POLD3 POLDIP3 POLR1A POLR1C POLR1G POLR2A
POLR2B POLR2C POLR2D POLR2E POLR2F POLR2G POLR2H POLR2I POLR2J POLR2L POLR3A POLR3C POLR3D POLRMT POP1 POP4 POP5 PPIG PPIL4 PPP1CA PPP1R10 PPP1R12A PRKAB1 PRKCI PRKDC
PRMT1 PRP4K PRPF19 PRPF3 PRPF31 PRPF4 PRPF40A PRPF6 PRPF8 PRRC2A PRRC2C PSPC1 PTBP1 PTBP3 PTCD3 PTRH2 PUF60 PUM3 PUS1 PUS7 PUS7L PYCR3 QARS RAMAC RANBP2
RARS1 RARS2 RASAL3 RBBP4 RBM10 RBM12 RBM14 RBM15 RBM17 RBM19 RBM22 RBM26 RBM27 RBM3 RBM39 RBM4 RBM42 RBMX RCC1 RECQL RFC1 RFC2 RFC3 RFC4 RFC5
RGS20 RNASEH1 RNH1 RNMT RPA1 RPL10 RPL15 RPL17 RPL18 RPL19 RPL21 RPL22 RPL23 RPL23A RPL24 RPL26 RPL26L1 RPL27 RPL27A RPL3 RPL31 RPL32 RPL35 RPL36 RPL36A
RPL37 RPL38 RPL4 RPL5 RPL6 RPL7 RPL7A RPL8 RPLP1 RPLP2 RPN1 RPP30 RPP38 RPS10 RPS11 RPS12 RPS13 RPS14 RPS15 RPS15A RPS17 RPS18 RPS2 RPS21 RPS23
RPS24 RPS25 RPS26 RPS27 RPS28 RPS29 RPS3 RPS3A RPS4X RPS4Y1 RPS4Y2 RPS6 RPS7 RPS8 RPS9 RPSA RRP12 RRS1 RSL1D1 RTCA RTCB RTRAF RUVBL1 RXRB S100A10
SAFB SAFB2 SART1 SCAF11 SCAF4 SDAD1 SEC31B SEPTIN2 SEPTIN7 SEPTIN9 SERBP1 SF3A1 SF3A2 SF3A3 SF3B1 SF3B2 SF3B3 SF3B4 SF3B5 SFPQ SGPL1 SHMT2 SLC1A3 SLC25A3 SLC27A2
SLC3A2 SLIRP SLTM SMARCC1 SMU1 SMURF2 SND1 SNRNP200 SNRNP70 SNRPA SNRPA1 SNRPB2 SNRPC SNRPD1 SNRPD2 SNRPD3 SNRPE SNU13 SOX15 SPATS2L SREK1 SRP14 SRP9 SRPRA SRPRB
SRRT SRSF1 SRSF10 SRSF11 SRSF2 SRSF3 SRSF4 SRSF5 SRSF6 SRSF7 SRSF9 SSB SSBP1 SSR4 STRAP SUB1 SUPT4H1 SUPT5H SUPV3L1 SYNCRIP SYNE1 TAF15 TARDBP TARS2 TBL2
TCP1 TDRD5 TECR TFAM TFB2M TFPI THBS1 THOC1 THOC7 THRAP3 THUMPD1 THUMPD3 TIA1 TIAL1 TJP1 TJP2 TMEM109 TMEM214 TMLHE TMPO TNIK TOE1 TOP1 TOX4 TP53
TRA2B TRAF6 TRIM25 TRIM28 TRIM29 TRMT2A TRMT6 TRMT61A TSLIG2 TSLIG3A TSLIG3B TSN TSR1 TTN TUBA1C TUBA4A TUBB TUFM TXN U2AF1 U2AF2 U2SURP UBA52 UBAP2L UBB
UBC UFL1 UHRF1 UPF1 USP10 USP39 USP7 UTP14A UTP23 UTP3 VARS2 VHL WDR6 XAB2 XRCC1 XRCC5 XRCC6 XRN2 YARS2 YBX1 YBX3 YTHDF2 YTHDF3 YWHAQ ZBTB9
ZC2HC1A ZC3H11A ZC3H15 ZC3H4 ZC3HAV1 ZCCHC3 ZCCHC8 ZFP91 ZFR ZNF326 ZNF787 ZRANB2
